Organism: Homo sapiens
Source: Harmonizome dataset GO Molecular Function Annotations
Set type: molecular function
Association: gene-molecular function associations from curated gene annotations
Measurement: association by literature curation

Genes (13):
ACSBG1, ACSBG2, ACSL1, ACSL3, ACSL4, ACSL5, ACSL6, SLC27A1, SLC27A2, SLC27A3, SLC27A4, SLC27A5, SLC27A6

Set: long-chain fatty acid-coa ligase activity
Catalysis of the reaction: ATP + a long-chain carboxylic acid + CoA = AMP + diphosphate + an acyl-CoA; a long-chain fatty acid is a fatty acid with a chain length between C13 and C22. (Gene Ontology, GO_0004467)
Link: http://amigo.geneontology.org/amigo/term/GO:0004467
